CEBPE (CCAAT enhancer binding protein epsilon)
Homo sapiens, ChEA3 tissue library, urinary

Content: genes co-expressed with the factor in samples of this tissue

Co-expressed genes (300):
H2AC25 H2AC18 LRP3 RASL10B H3C2 RP11-485B17.9 H2BC12 H3C15 H3C14 OR10AF1P H2AC13 PDCD2L RPS29P26 H2BC21 H2AC7 H3C13 NLE1 OR2AQ1P RP11-103C3.2 FAM166AP1 HNRNPDP2 RPL35AP18 OR6C5P H2AC12 XXYAC-YR12DB5.1
TLX1 TYSND1 RP11-266I3.7 LHFPL4 MAP3K10 H3C4 RP11-149F8.3 H2BC11 H2BC13 MATK JMJD4 KCTD15 POU5F1P2 SERPINE4P TIMM50 GTPBP3 KIF26A ZNF536 UFSP1 H1-4 MNX1 DUS3L H2AC4 RP11-163O19.3 XRCC3
MBD3 EPHA8 RP11-578F21.10 MRPS12 ABHD17AP5 URB2 AC103564.6 RP11-454K7.2 LGALS16 UPF3AP1 TBL3 FKBP4P7 RP11-12D5.5 NOC2LP2 RP11-621H8.2 RCC2P7 RP11-254A17.1 AC003002.4 ELK2AP ELMO2P1 FKRP RP11-335F8.2 IGHVII-67-1 VN1R70P ETF1P1
BAK1P2 RPSAP46 RP11-863N1.4 B3GALT6 RP11-545M17.3 TUBB8P8 RBM42 CCAR2 RP11-156J23.1 RPSAP4 H2AC3P EEF1GP5 RPSAP2 FNDC8 YIF1B IGLVV-66 LRRC47 TUBB8P4 RPS26P28 H2BC5 RPS2P48 RP11-778D9.4 PFAS NUDT19 RPL3P11
MYCLP2 SUV39H1 MAPK6P4 RP11-583F24.5 ABCD1P3 RP3-425P12.4 TIGD5 AP002414.1 CTD-3233P19.7 H2AC11 E2F1 RP11-108F13.2 PIN1P1 SNAP47 RP1-152L7.8 FSCN1P1 RP11-60C6.3 RP11-289I10.2 SLX9P3 RP11-74M13.3 YTHDF2P1 RPL27AP5 PHB1P3 ZNF646P1 RP3-347M6.2
NKX2-4 CICP26 DUX4L21 YDJC H2AC15 XRCC6P5 DPF1 CTD-2571E19.3 GAPDHP2 CYCSP12 IMPDH1P4 MRPS16P2 PHB1P18 RP11-627K11.1 NTN3 OR52J1P RP11-215I16.1 REEP2 NPTX1 NUS1P3 OR7E33P TRMT2A RP1-232L24.4 FASTK FEN1P1
PBX2P1 RPS6P22 RP11-206P5.2 GRPEL2P3 CBX6 ACTR3BP6 OR4F6 CTD-2375G15.1 PROB1 RP11-125H8.1 SMIM45 BCLAF1P2 TUBBP10 RP11-134K1.2 DEFT1P RP11-60C6.6 INSM1 FMR1 MAPK8IP2 RP13-582O9.6 RP11-1281K21.10 PHB1P11 MCM7 AK4P5 CICP17
CNN2P12 TMEM105 RPSAP60 CSNK1G2P1 RP11-344A7.1 CICP9 ENTR1 H2BC26 ADCK2 YAP1P1 PPP1R11P1 RP1-102E24.6 ZNF282 CHCHD2P11 CTD-3222D19.2 RPL5P1 UBL4A WDR88 CTD-3148I10.9 FEM1AP4 PRELID3BP6 NME3 H3P26 RPS2P6 RP11-662I13.1
OR7E87P TCAF1P1 CTB-70D19.1 RP11-441A11.1 RP11-548K12.10 UBA52P9 GDF1 RP1-188K17.2 NUBP2 AEN RP11-566K19.8 RP4-777G9.1 RP11-1094M14.8 MCRS1 ASB6 SARS2 TUBBP1 ATP5MF-PTCD1 RP11-197O8.1 H2BC18 RP1-169I5.4 CCDC166 EGLN2 MAP2K1P1 POLR3GP2
ZNF687 CTBP2P1 NOC2L CDC20P1 RP11-1058G23.1 KATNB1 ISL2 BTF3P4 CTC-523E23.9 SCO2 RP11-528A10.1 PAICSP6 MLNR H2AC20 NPM1P14 ELL3 ZNF324 NF1P5 RPRM PPP6R2P1 SBF1 THRAP3P1 FEM1AP2 FBXL14 BARHL1
TLX3 SNX18P24 FRMPD4 HMGB2P1 TEDC2 HNRNPCP6 RPRML CTD-2026D23.1 TIMM29 RP11-435F17.1 RP11-14K2.1 CHST8 DHX30 E2F2 ESPL1 RP11-90H3.1 KMT2B HNRNPA1P2 R3HCC1 P2RY11 PGAM1P12 RP11-476M19.1 FCGR2A FOXR1 SENP3
SDHAF1 RP11-655B23.1 RP11-439L8.2 AC005178.1 ABCB10P3 AC012306.2 ZNF646 AC005189.6 ZFP64 PPIAP28 RP11-2C24.5 AC003006.7 RP11-667M19.5 RBM17P1 TERF1P4 RP4-800O15.3 AC068831.17 BTBD6 COQ8B RPUSD2 MYBBP1A RP11-346J10.3 HNRNPDLP3 TSEN54 AFG2B
